# GO0031210 phosphatidylcholine binding

Organism: Homo sapiens
Source: miEAA, miRWalk GO mature

microRNAs (10):
- hsa-miR-124-3p
- hsa-miR-130b-3p
- hsa-miR-148a-3p
- hsa-miR-148b-3p
- hsa-miR-19b-3p
- hsa-miR-21-5p
- hsa-miR-32-5p
- hsa-miR-335-5p
- hsa-miR-378a-3p
- hsa-miR-98-5p
